miR-539-3p
Homo sapiens, TargetScan Human 7.2

Method: predicted from conserved seed matches in 3' UTRs; 8mer sites are usually the strongest, then 7mer-m8 and 7mer-A1

Predicted targets whose best site is 7mer-a1 (34):
- CDC37L1 (cell division cycle 37 like 1, HSP90 cochaperone)
- CHD7 (chromodomain helicase DNA binding protein 7)
- COX7C (cytochrome c oxidase subunit 7C)
- DNAJC3 (DnaJ heat shock protein family (Hsp40) member C3)
- DNM1L (dynamin 1L)
- EPB41L1 (erythrocyte membrane protein band 4.1 like 1)
- GARRE1 (granule associated Rac and RHOG effector 1)
- GAS7 (growth arrest specific 7)
- GGCX (gamma-glutamyl carboxylase)
- GPR180 (G protein-coupled receptor 180)
- GRAMD1B (GRAM domain containing 1B)
- HIKESHI (heat shock protein nuclear import factor hikeshi)
- HOXB2 (homeobox B2)
- IGF2BP1 (insulin like growth factor 2 mRNA binding protein 1)
- LSAMP (limbic system associated membrane protein)
- METTL8 (methyltransferase 8, tRNA N3-cytidine)
- MORC3 (MORC family CW-type zinc finger 3)
- NANOS1 (nanos C2HC-type zinc finger 1)
- PACS2 (phosphofurin acidic cluster sorting protein 2)
- PDCD6IP (programmed cell death 6 interacting protein)
- PLEKHA3 (pleckstrin homology domain containing A3)
- PNRC2 (proline rich nuclear receptor coactivator 2)
- POM121C (POM121 transmembrane nucleoporin C)
- RNF19B (ring finger protein 19B)
- SEC23IP (SEC23 interacting protein)
- SENP7 (SUMO specific peptidase 7)
- SEPTIN11 (septin 11)
- SHH (sonic hedgehog signaling molecule)
- SLC7A14 (solute carrier family 7 member 14)
- SRSF10 (serine and arginine rich splicing factor 10)
- TSC22D2 (TSC22 domain family member 2)
- TXNDC5 (thioredoxin domain containing 5)
- UBE2W (ubiquitin conjugating enzyme E2 W)
- VLDLR (very low density lipoprotein receptor)

Predicted targets whose best site is 7mer-m8 (155):
ABCG2, ABTB2, ADAM17, AFDN, AGO2, AIFM1, ALG14, ANKS1B, AP3D1, ATXN3, AZIN1, BMI1, BOD1L1, CAMSAP1, CCER1, CCNO, CCNT2, CGGBP1, CHKA, CHSY1, CLSTN2, CNKSR3, CNOT6L, CNTNAP5, COMMD3-BMI1,
CPLX2, CPNE4, DDHD1, DNAJA1, DYRK1A, DYRK2, EMC7, ENY2, ERC2, ETV1, EVI5, FAM13A, FGF12, FMR1, FOSL2, FOXK1, FTO, GATAD2B, GHITM, GJA9, HPSE2, HS3ST4, HUNK, ILRUN, KAT7,
KDM5A, KLHL15, KLHL32, LINC01460, LPGAT1, MAGI2, MAML3, MAPKAPK2, MAT2B, MEGF9, MEIS1, MEIS2, MMGT1, MOCS1, MXI1, MYCBP, MYOCD, NCAPD3, NECTIN3, NFYB, NLK, NOTCH2, NR4A2, NSD2, NSMCE4A,
ORMDL1, PAFAH1B2, PANK3, PCGF3, PCSK5, PDE10A, PDE4D, PDZD2, PHF1, PIK3R3, PKIA, PLCXD3, PPM1A, PRPF40A, PTPRF, RAB4A, RC3H1, REPS2, RETREG3, RGS14, RHOA, RNF135, RNF145, RNF220, RNF38,
RNF44, RPL22, RYBP, SALL4, SERTAD4, SGIP1, SIK3, SLC25A16, SLC6A5, SMPX, SNTG1, SOAT1, SOCS4, SOX11, SOX9, SP1, SP3, SPCS2, SPRED2, SRCAP, ST6GAL2, STIM2, STK4, STMN2, STYX,
SUPT3H, TCF7, TENT2, TFDP2, THRA, TIMM9, TLE2, TMEM106B, TMEM178B, TMEM184B, TMEM248, TNFAIP3, TNPO1, TOP1, TOX3, TRIB2, TXLNG, UBXN7, USP27X, USP49, VAPB, VEZF1, VPS45, WLS, YPEL4,
ZBTB43, ZBTB7C, ZER1, ZNF281, ZNF770

Predicted targets whose best site is 8mer (257):
ACVR1C, ADCYAP1, ADGRG2, AFF4, AK3, ALG10B, ANK3, APBB2, AQP9, ARHGAP17, ARHGAP20, ARHGAP29, ARID1A, ASCL4, ATAD5, ATP1B1, AUTS2, BACH2, BBX, BCOR, BEND3, C3orf70, CACNA1B, CADM4, CALCRL,
CALHM5, CASK, CCDC68, CCDC85A, CD46, CDK16, CDYL, CDYL2, CEP170, CHRDL1, CHRFAM7A, CHRNA7, CHTOP, CKAP5, CLIP3, CPEB3, CREBRF, CTBP1, CUL3, DAGLA, DCAF10, DCUN1D5, DDX3X, DLC1, DPM1,
EIF3B, EIF4E3, ELAVL2, ENSG00000249967, EPN2, ERI2, EVX2, EXOC8, FAM133B, FAM168A, FAM222B, FAM76A, FAR2, FBN2, FBXO45, FGF2, FIGN, FLJ20306, FLT1, FOXN3, FOXP2, FUNDC2, FXR2, FZD2, GABRA4,
GIGYF2, GINS2, GNAI1, GNB1, GOLIM4, GPC1, GPC6, GPRIN3, GRID1, GRIK3, GSK3B, HACE1, HCFC2, HCN1, HDAC4, HMBOX1, HNRNPA3, HNRNPH1, HOOK3, HOXD11, HS3ST3B1, HS6ST3, IL6ST, IQGAP1, ITM2B,
JAG1, KANSL1L, KATNBL1, KBTBD8, KCNJ5-AS1, KIF21A, KIF21B, KLF6, KMT2C, KMT5A, KPNA2, LANCL3, LHX1, LIMD1, LNPEP, LRRC2, MAFB, MAGT1, MALSU1, MAML2, MAP2K1, MAPKBP1, MCU, ME2, MED13,
MEMO1, MFN1, MID2, MIDN, MTF2, MYCT1, MYO1E, MZT1, NFIA, NLN, NOL6, NR1D2, NR3C1, NRF1, NRXN1, NTM, NUS1, NWD2, NXPH1, OSTC, OTUD4, PAG1, PAQR8, PCDHA1, PCDHA10,
PCDHA11, PCDHA12, PCDHA13, PCDHA2, PCDHA3, PCDHA4, PCDHA5, PCDHA6, PCDHA7, PCDHA8, PCDHA9, PCDHAC1, PCDHAC2, PCNP, PDIA6, PEX5, PEX5L, PHC3, PIAS1, PINX1, PISD, PM20D2, PNN, POPDC1, POU3F3,
PPARGC1A, PPP1R12A, PPP3R1, PREX2, PRKCA, PROX1, PRPH2, PTPRD, PUM2, PURB, RABEP1, RAD51D, RALGAPB, RAP1B, RBM26, RBMS1, RCN2, RHOQ, RIPPLY3, RORA, RSF1, RUNX1T1, RUNX2, RYR2, SECISBP2L,
SEMA7A, SENP1, SEPTIN2, SETD7, SIPA1L1, SLC16A1, SLC49A4, SLC5A3, SLITRK4, SMAD4, SMG1, SMIM14, SNAI2, SNPH, SOX6, SPRYD3, SRSF2, STK35, STX2, SYNE2, TANC2, TBX15, TCF7L2, TENM1, TENM2,
THBS1, TMEM108, TNFSF15, TPP2, TRIM10, TRIM2, TRIM24, TRIM8, TSHZ2, TSHZ3, TSLIG3B, TTC39A, UBE2E3, UBE2Q1, UBR3, UGT8, ULK2, VAPA, VCAN, WDR33, WDR7, WIF1, WIPF2, WNT11, XPO7,
YAF2, ZBTB21, ZFAND5, ZIC2, ZMAT1, ZMYM4, ZNF197
